Organism: Mus musculus
Source: Alliance of Genome Resources disease annotations
Evidence codes: IEA electronic annotation

Associated genes (1):
- Jag2 (jagged 2): implicated via orthology, IEA based on JAG2 (Hsa)

Disease: autosomal recessive limb-girdle muscular dystrophy type 27
An autosomal recessive limb-girdle muscular dystrophy characterized by progressive muscle weakness primarily affecting the lower limbs and resulting in walking difficulty or loss of ambulation that has material basis in homozygous or compound heterozygous mutation in the JAG2 gene on chromosome 14q32.
Identifier: DOID:0061133
Synonyms: LGMDR27; MUSCULAR DYSTROPHY, LIMB-GIRDLE, AUTOSOMAL RECESSIVE 27
Parent terms: is a autosomal recessive limb-girdle muscular dystrophy
